hyperalphalipoproteinemia 1
Homo sapiens, Alliance of Genome Resources disease annotations

A cholesterol-ester transfer protein deficiency characterized by elevated levels of alpha-lipoprotein in the blood that has material basis in heterozygous mutation in the CETP gene on chromosome 16q13.

Identifier: DOID:0111369
Synonyms: CETP deficiency; CETP-RELATED CONDITION; HALP1
Parent terms: is a autosomal dominant disease; is a cholesterol-ester transfer protein deficiency
Evidence codes: IAGP association of genotype and phenotype

Associated genes (1):
- CETP (cholesteryl ester transfer protein): implicated, IAGP
